Disease: Audiogenic Epilepsy
Species: Rattus norvegicus
Database: Rat Genome Database disease ontology annotations
Description: A subtype of epilepsy characterized by seizures that are consistently provoked by an auditory stimulus.
Identifier: DOID:9009159
Synonyms: AGS; audiogenic epilepsies; audiogenic reflex epilepsies; Audiogenic Reflex Epilepsy; Audiogenic Seizure; audiogenic seizures
Parent terms: is a reflex epilepsy
Evidence codes: IEP expression pattern

Genes annotated directly (1):
- Abcb1a (ATP binding cassette subfamily B member 1A): IEP PMID:12423380
